Denys-Drash syndrome
Homo sapiens, Enrichr library Rare Diseases GeneRIF ARCHS4 Predictions

Set type: genes associated with a disease
Resource: https://www.ncbi.nlm.nih.gov/gene/about-generif

Genes (200):
A2M AARS1 ABL1 ACIN1 ACLY ACSL3 ACSS3 ACTN4 AFDN AHCY AP2B1 AP3D1 APLP2 APP ARHGAP35 ATN1 ATP1A1 ATRN ATXN2L BAG6 BLTP2 BRPF3 CALR CANX CAPRIN1
CARM1 CDC42BPB CHD4 CHPF CKAP5 CLTC CNOT1 CNOT12 COL18A1 COL27A1 CTNNA1 CTNND1 DAB2IP DAG1 DDB1 DDX42 DSG2 DVL3 DYNC1H1 EIF3B EIF4G1 EPB41L2 EPHB4 ERF ETV4
FAM168B FKBP10 FLNB FUBP3 GABRE GANAB GATA4 GCN1 GNB1 GPC3 GPR107 GTF2I GTF3C1 HDGF HDLBP HIRA HK2 HNRNPA3 HNRNPL HNRNPU HNRNPUL1 HS2ST1 HUWE1 HYOU1 IGF2BP1
ILF3 INCENP INPPL1 IPO5 IPO7 KDELR1 KDM5C KHSRP KIFC1 KIRREL1 KPNB1 LAMB1 LAMB2 LAMC1 LARP1 LGR4 LMNB2 LONP1 LRP5 LRPPRC LRRC59 LSS MAP4K4 MEGF8 MLEC
MMP15 MOGS NACC1 NAV2 NCKAP1 NFE2L1 NOMO1 NOMO2 NONO NOP9 NT5DC2 NUP205 NUP98 OBSL1 PANK3 PBX2 PDIA3 PDIA4 PDIA6 PKM PKP4 PLBD2 PLCB3 PLCG1 PLEKHA8
PLOD1 PLXNA1 PODXL PRKDC PRPF8 PRRC2A PRRC2B PTBP1 PTK7 PTMS PTPN11 PTPRF PTPRK PTPRS PTTG1IP RAD23B RALGAPB RCC2 RRBP1 RYK SEMA4G SENP3 SEPTIN10 SEPTIN2 SERBP1
SERPINA5 SERPINF1 SERPINH1 SH3BP4 SH3PXD2B SLC12A4 SLC39A14 SLC39A7 SLC4A2 SLC6A8 SMARCD1 SMG5 SND1 SNRNP200 SNX33 SPTBN1 SREBF2 SRRM2 SSRP1 SUPT6H TAF15 TAOK2 TBC1D16 TEAD1 TEAD2
TJP1 TJP2 TM9SF3 TM9SF4 TMEM63B TOMM20 TRIM28 TRIO TTYH3 UBA2 UBFD1 UBR4 VARS1 VAT1 VAV2 WWC2 XPO1 XPOT YAP1 YBX1 YES1 ZC3H7B ZDHHC5 ZFYVE9 ZNF664
